Organism: Homo sapiens
Source: miEAA, miRPathDB GO Biological process mature

microRNAs (3):
- hsa-miR-125a-5p
- hsa-miR-19a-3p
- hsa-miR-19b-3p

microRNA set: protein K48-linked deubiquitination
